Relations of Homo sapiens NUSAP1 in curated interaction databases, through Pathway Commons

NUSAP1 interacts with AP2B1 (BioGRID) [PMID 22863883]; APP (BioGRID) [PMID 21244100, 21832049]; ARHGEF1 (BioGRID) [PMID 35831314]; B2M (IntAct/BioGRID) [PMID 28514442]; BRD4 (BioGRID) [PMID 32416067]; CCNF (BioGRID) [PMID 21963094, 30254149, 33729478]; CDC14B (IntAct/BioGRID) [PMID 27880917]; CEP70 (IntAct/BioGRID) [PMID 25416956]; CHAF1A (BioGRID) [PMID 26344197]; CLUH (BioGRID) [PMID 35831314]; CPSF7 (BioGRID) [PMID 24981860]; CSNK1E (BioGRID) [PMID 24981860]; CSNK2B (BioGRID) [PMID 35271311]; CST6 (IntAct/BioGRID) [PMID 26186194, 28514442]; CTPS2 (BioGRID) [PMID 35831314]; CTTN (BioGRID) [PMID 24981860]; DAXX (BioGRID) [PMID 33961781]; DDRGK1 (BioGRID) [PMID 32807901]; DDX42 (BioGRID) [PMID 24981860]; DDX56 (BioGRID) [PMID 24981860]; E2F4 (BIND) [PMID 11799066]; ELAVL1 (BioGRID) [PMID 19322201]; ESR1 (IntAct/BioGRID) [PMID 31527615]; FZR1 (BioGRID) [PMID 33306668]; GAPDHS (IntAct/BioGRID) [PMID 26186194, 28514442].
NUSAP1 interacts with GATA4 (BioGRID) [PMID 35182466]; GSTA2 (IntAct/BioGRID) [PMID 26186194, 28514442]; H2BC10 (IntAct/BioGRID) [PMID 25281560, 34079125]; H2BC4 (IntAct/BioGRID) [PMID 25281560, 34079125]; H2BC6 (IntAct/BioGRID) [PMID 25281560, 34079125]; H2BC7 (IntAct/BioGRID) [PMID 25281560, 34079125]; H2BC8 (IntAct/BioGRID) [PMID 25281560, 34079125]; H3-3A (BioGRID) [PMID 36089195]; H3-3B (BioGRID) [PMID 36089195]; H3C1 (IntAct/BioGRID) [PMID 25281560, 29568061, 34079125, 36089195]; H3C10 (IntAct/BioGRID) [PMID 25281560, 29568061, 34079125, 36089195]; H3C11 (IntAct/BioGRID) [PMID 25281560, 29568061, 34079125, 36089195]; H3C12 (IntAct/BioGRID) [PMID 25281560, 29568061, 34079125, 36089195]; H3C2 (IntAct/BioGRID) [PMID 25281560, 29568061, 34079125, 36089195]; H3C3 (IntAct/BioGRID) [PMID 25281560, 29568061, 34079125, 36089195]; H3C4 (IntAct/BioGRID) [PMID 25281560, 29568061, 34079125, 36089195]; H3C6 (IntAct/BioGRID) [PMID 25281560, 29568061, 34079125, 36089195]; H3C7 (IntAct/BioGRID) [PMID 25281560, 29568061, 34079125, 36089195]; H3C8 (IntAct/BioGRID) [PMID 25281560, 29568061, 34079125, 36089195]; H4C1 (BioGRID) [PMID 30804502]; H4C11 (BioGRID) [PMID 30804502]; H4C12 (BioGRID) [PMID 30804502]; H4C13 (BioGRID) [PMID 30804502]; H4C14 (BioGRID) [PMID 30804502]; H4C15 (BioGRID) [PMID 30804502].
NUSAP1 interacts with H4C16 (BioGRID) [PMID 30804502]; H4C2 (BioGRID) [PMID 30804502]; H4C3 (BioGRID) [PMID 30804502]; H4C4 (BioGRID) [PMID 30804502]; H4C5 (BioGRID) [PMID 30804502]; H4C6 (BioGRID) [PMID 30804502]; H4C8 (BioGRID) [PMID 30804502]; H4C9 (BioGRID) [PMID 30804502]; HABP4 (BioGRID) [PMID 28695742]; HDAC2 (BioGRID) [PMID 30737378]; HEXIM1 (IntAct/BioGRID) [PMID 24981860]; HP1BP3 (IntAct/BioGRID) [PMID 28514442]; HPDL (BioGRID) [PMID 22939629]; IPO7 (BioGRID) [PMID 26186194, 35271311]; JUN (IntAct) [PMID 25609649]; KHDRBS2 (BioGRID) [PMID 17643375]; KIF14 (BioGRID) [PMID 31586073]; KIF20A (BioGRID) [PMID 31586073]; KIFC1 (BioGRID) [PMID 24981860]; KLF16 (IntAct/BioGRID) [PMID 35140242]; KLF9 (IntAct/BioGRID) [PMID 35140242]; KPNB1 (IntAct/BioGRID) [PMID 26186194, 26496610, 33961781, 35271311]; LIN28A (IntAct) [PMID 34816099]; LRPAP1 (BioGRID) [PMID 24981860]; MACIR (IntAct/BioGRID) [PMID 26186194, 28514442, 33961781].
NUSAP1 interacts with MAFB (BioGRID) [PMID 31822558]; MCM3 (BioGRID) [PMID 35831314]; MECP2 (BioGRID) [PMID 24981860]; MEPCE (BioGRID) [PMID 29845934]; METTL17 (BioGRID) [PMID 24981860]; MYC (BioGRID) [PMID 35013218, 36424410]; MYCN (BioGRID) [PMID 35013218]; NHERF2 (BioGRID) [PMID 22939629]; NR4A1 (BioGRID) [PMID 33087562]; NUP153 (IntAct/BioGRID) [PMID 26186194, 28514442]; OGT (BioGRID) [PMID 32994395]; PHB1 (BioGRID) [PMID 27025967]; PIP4K2A (BioGRID) [PMID 24981860]; PLOD2 (BioGRID) [PMID 22863883]; POP1 (BioGRID) [PMID 24981860]; PPP1R10 (BioGRID) [PMID 24981860]; PPP1R12A (BioGRID) [PMID 22863883]; PRDX3 (BioGRID) [PMID 22863883]; PSMD10 (BioGRID) [PMID 35831314]; PTPN12 (BioGRID) [PMID 22863883]; RAF1 (BioGRID) [PMID 36244648]; RAN (BioGRID) [PMID 35271311]; RANBP1 (BioGRID) [PMID 35271311]; RANBP2 (IntAct/BioGRID) [PMID 26186194, 28514442]; RANBP9 (BioGRID) [PMID 35833506].
NUSAP1 interacts with RCC1 (IntAct/BioGRID) [PMID 26186194, 28514442, 33961781]; RCL1 (BioGRID) [PMID 24981860]; RECQL4 (BioGRID) [PMID 29229926]; RPL23A (BioGRID) [PMID 24981860]; RPS24 (BioGRID) [PMID 34079125]; RPS6 (BioGRID) [PMID 34079125]; RRP1B (BioGRID) [PMID 24981860]; S100P (IntAct/BioGRID) [PMID 26186194, 28514442]; SERBP1 (BioGRID) [PMID 28695742]; SOX2 (BioGRID) [PMID 34732716]; TAF2 (BioGRID) [PMID 24981860]; TFAM (BioGRID) [PMID 24981860]; TMPO (IntAct/BioGRID) [PMID 26496610]; TRIM67 (BioGRID) [PMID 36215168]; U2AF2 (BioGRID) [PMID 26641092]; UBE2I (IntAct/BioGRID) [PMID 26496610]; UBE4B (BioGRID) [PMID 22863883]; UBL3 (BioGRID) [PMID 35411049]; UGP2 (BioGRID) [PMID 22863883]; UNC119B (BioGRID) [PMID 33961781]; USP15 (BioGRID) [PMID 22863883]; ZNF330 (BioGRID) [PMID 34079125]; ZRANB1 (BioGRID) [PMID 35944360].